Drug targets in DrugBank (Homo sapiens), drug, status and target genes

Thiocolchicoside (experimental): GLRA2, GABRG2, GLRB, TNFSF11, GABRB2, GLRA1, GLRA3, GABRA1
Telaglenastat (status not stated): GLS2, GLS
Aluminum chloride (approved): GLUD1
Glutamic acid (approved, nutraceutical): GLUD2, EPRS1, SLC1A1, GLUL, ASNS, GRIN2B, CPQ, OPLAH, NADSYN1, PFAS, SLC7A11, FTCD, TAT, GRM4, GRM7, GRIA1, GRM8, FPGS, EARS2, GMPS, SLC1A2, SLC1A3, GOT1, SLC1A6, GOT2, SLC1A7, AADAT, GAD1, GCLC, GAD2, PSAT1, NAGS, ALDH18A1, GCLM, GPT2, GRIN3A, GPT, GRIN2C, GRIN2D, GLS2, GLS, GRIN1, AASS, GRIN2A, BCAT1, BCAT2, GGCX, ABAT, ENPEP, DNPEP, GRIK2, GRIA3, GRIA4, FOLH1, GRIK5, GRIK3, GRIK4, GRIA2, GRIK1, GRM1, GLUD1
Guanosine-5'-Diphosphate-Rhamnose (experimental): GMDS
2',5'-DIDEOXY-ADENOSINE 3'-MONOPHOSPHATE (experimental): GNAS, ADCY2, ADCY5
3-(N-morpholino)propanesulfonic acid (experimental): GNLY
2-Deoxy-2-Amino Glucitol-6-Phosphate (experimental): GNPDA1
N-acetyl-D-glucosamine-6-phosphate (experimental): GNPDA1
Goserelin (approved): GNRH1, LHCGR, GNRHR
Leuprolide (approved): GNRH1, GNRHR
Abarelix (approved, withdrawn): GNRHR
Acyline (status not stated): GNRHR
Degarelix (approved): GNRHR
Elagolix (approved): GNRHR
Ganirelix (approved): GNRHR
Histrelin (approved, withdrawn): GNRHR
Linzagolix (approved): GNRHR
Ozarelix (status not stated): GNRHR
Relugolix (approved): GNRHR
Sufugolix (status not stated): GNRHR
Teverelix (status not stated): GNRHR
Triptorelin (approved): GNRHR
Zoptarelin doxorubicin (status not stated): GNRHR
Gonadorelin (approved): GNRHR2, GNRHR
Nafarelin (approved): GNRHR2, GNRHR
Maleic acid (experimental): GOT1
4'-Deoxy-4'-Acetylyamino-Pyridoxal-5'-Phosphate (experimental): GOT2
Liposomal prostaglandin E1 (status not stated): GP1BA
Quinine (approved): GP9, KCNN4
LNS-8801 (status not stated): GPER1
Propanoic acid (approved): GPHN
5-Phosphoarabinonic Acid (experimental): GPI
5-phospho-D-arabinohydroxamic acid (experimental): GPI
6-phospho-D-gluconic acid (experimental): GPI, PGD
D-erythrose 4-phosphate (experimental): GPI
D-glucitol 6-phosphate (experimental): GPI
Glucose-6-Phosphate (experimental): GPI
Glembatumumab vedotin (status not stated): GPNMB
ADP-597 (status not stated): GPR119
